Organism: Homo sapiens
Source: Harmonizome dataset DrugBank Drug Targets
Set type: drug
Association: protein-drug associations by manual literature curation
Measurement: association by literature curation

Genes (21):
- HRH1 (histamine receptor H1)
- UGT1A4 (UDP glucuronosyltransferase family 1 member A4)
- ADRA2C (adrenoceptor alpha 2C)
- HTR5A (5-hydroxytryptamine receptor 5A)
- HRH2 (histamine receptor H2)
- ADRA1A (adrenoceptor alpha 1A)
- ADRB2 (adrenoceptor beta 2)
- HTR7 (5-hydroxytryptamine receptor 7)
- ADRA2A (adrenoceptor alpha 2A)
- DRD1 (dopamine receptor D1)
- DRD2 (dopamine receptor D2)
- DRD4 (dopamine receptor D4)
- ADRA2B (adrenoceptor alpha 2B)
- HTR1B (5-hydroxytryptamine receptor 1B)
- HTR6 (5-hydroxytryptamine receptor 6)
- DRD3 (dopamine receptor D3)
- HTR2C (5-hydroxytryptamine receptor 2C)
- ADRB1 (adrenoceptor beta 1)
- HTR2A (5-hydroxytryptamine receptor 2A)
- HTR1A (5-hydroxytryptamine receptor 1A)
- HTR2B (5-hydroxytryptamine receptor 2B)

Gene list: Asenapine
Link: http://www.drugbank.ca/drugs/DB06216
